ZNF404 (zinc finger protein 404)
Homo sapiens, ChEA3 tissue library, upper GI

Content: genes co-expressed with the factor in samples of this tissue

Co-expressed genes (300):
PCDHB3, RPL17P50, RP11-390K5.1, RSPO2, ARGFXP2, RPL26P34, RP11-445N18.3, FABP5P11, RP11-158N24.1, OR7E5P, RP11-177C12.4, PCDHB7, RPL18AP2, ATP5MC2P3, KARS1P1, CTD-3214H19.12, PRICKLE1, HHIP, AGAP12P, MBTD1, RP11-798K23.5, LDHBP2, KCNK3, TSHZ1, MAGEB3,
GAS2, RP11-73B8.1, CTD-2410N18.1, FBXL7, RP11-301M17.1, RP11-162A23.5, ARMCX7P, RCCD1, RPL15P2, AP000354.2, NOP56P2, SMIM26, NPAS3, CTC-458A3.1, TATDN1P1, ZNF157, FOXF1, CHD6, PALM3, DHX36, NCR1, RP11-1084A12.1, RP11-483K5.2, SLC68A2P, GTF2H2B,
LRRC10, TMEM168, CGB1, RP11-506B6.7, C1D, RP11-632C17__A.1, SMIM8, PPP4R1L, RP11-715I4.1, RPS15AP1, COL26A1, SAMD11, AC060834.2, RP11-344P13.3, RP11-366M4.1, TMCO5A, FSIP1, ST13P5, YIPF7, CH17-164J11.1, AC016894.1, AC016712.2, PCDHB8, RP11-546B8.5, CH17-248H7.3,
NAA25, ADAMTS19, RP11-486M3.3, CTD-3131K8.1, AKNAD1, TLK1, MESD, RPL5P23, RPL26P3, RP3-507I15.1, NR2F1, HOXA4, NEURL1B, RP11-21G15.1, MRM3, RPL31P2, MOCS1, NTN5, TEX35, RPL21P108, LIG3, CDK14, FTH1P5, HMGB1P20, UBXN1,
GPX8, RP11-83M16.3, RPS26P47, HMGB3P17, MTCO2P19, AC145212.1, RPS7P15, CCDC8, RP11-281O15.7, RPS9, TCEAL9, UVSSA, ENDOV, RP11-271C24.3, RPS15, PCDH7, RP11-466F5.3, RP11-211A18.2, AC004980.9, RPS25, KCNMB3, LRRC17, ATP6V0E2, MBD5, CICP7,
RPS4XP11, SNAPC1, RP11-464D20.2, PTBP2, ZNF680, RPL3P3, NAGS, RPL21P11, NAA16, FBXL20, NKX6-1, SVIP, SMIM30, RP11-106M7.4, PRRG1, RP2, ABCA17P, RRN3P1, GNPTG, PRKN, LGALS17A, KCNN3, NDUFA9P1, CXADR, DNAJC8,
CTD-2533K21.1, RNF135, PRR3, RP11-47G4.1, ATP6V1G1P7, RASA3, H3-5, GTF2IP1, SOHLH2, RCOR3, EFS, TOE1, FAM86GP, XPNPEP2, RPS19, RP3-522D1.2, RP4-728D4.3, PES1P2, PREX2, LAMTOR5P1, RP11-472I20.5, ZNF565, ZNF254, PLD3, CTC-512J12.7,
RAB40B, SLC38A7, MRPS5, RPS26P3, CCNF, CEP164P1, RP11-165H4.2, SYF2, RP11-157F20.1, AMER3, KMT2E, MAPK10, KATNA1, RPL19, OR7E21P, ZNF286B, RPS28, BDH2, ATF7, RP11-1046B16.1, SLITRK5, RPS27, CRISPLD1, RPS18P9, ZDHHC17,
MMP21, PNMT, LYSMD2, RPL30, ATP1B2, RP11-462B18.1, RP1-303A1.1, CTCFL, SNAI2, SEC63, RBM26, ZEB2, RP1-101G11.2, CTC-232P5.4, OTUD5, CH17-13I23.3, RP3-403A15.1, RP4-764D2.1, PTGR2, RPL23AP55, BCO2, RPL5P30, WDR20, PLEKHH2, ZNF786,
RP11-96C23.11, CIRSR, THUMPD1, PPP3CB, PCSK4, TARS3, SON, PHYKPL, PRPF40B, AGAP10P, MST1L, SCIMP, C22orf39, COX7B2, SPACA3, APOC1, NDUFS4, RPS21, ZNF225, AHI1, ST20, ZNF579, DPYSL4, TPGS1, CYP2C9,
DNAJC28, RP11-848G14.5, ROR2, SYNGR1, AC130464.1, TRIM5, RP11-29H23.5, RPL24P2, RPL31P35, AP006285.1, AP006285.2, NFIA, AC005086.1, RPL23P2, RPL21P135, HUNK, ZNHIT6, NPHP3, RARRES2, ZNF738, RRP15, RP11-26H16.1, INHCAP, FLG2, KCNJ11,
NPIPB4, BMP4, SNRNP48, RNF214, RPL21P133, TEN1-CDK3, SALL4, GINM1, AC000095.12, ZNF648, ADRB3, SRSF2, RP1-191J18.65, HNRNPA1L3, EPOR, RPL13AP7, POLN, RPL7P44, FGFR1OP2, TBCA, FIP1L1, CCDC159, CTC-329H14.1, SNRPCP3, GTF3C6
